Relations of Homo sapiens BRINP1 in MSigDB transcription factor motif sets, through Pathway Commons

BRINP1 has its expression controlled by AR; CUX1; FOXO4; JUN; MAZ; MYOD1; NF1; ONECUT1; REPIN1; REST; TFAP4.